# Breast_Glinsky04_4genes_survival

Organism: Homo sapiens
Source: GeneSigDB
Tissue: Breast
Study organism: Human
Platform: affy_HG-U95Av2
Source paper: PMID 15073102, Table1b1

Table 1 Gene expression signatures predicting survival of breast cancer patients

Genes (4):
FGF18, GSTM3, MCM6, NDC80
